# Notch binding (GO:0005112)

Organism: Caenorhabditis elegans
Source: WormEnrichr library GO Molecular Function GeneRIF
Set type: genes linked to the term through PubMed papers that mention both

Genes (46):
- adm-4 (Disintegrin and metalloproteinase domain-containing protein 17 homolog)
- ced-13 (uncharacterized protein)
- cep-1 (Transcription factor cep-1)
- daz-1 (DAZ protein 1)
- dlc-1 (Dynein light chain 1, cytoplasmic)
- egl-1 (Programmed cell death activator egl-1)
- egl-13 (HMG box domain-containing protein;Transcription factor egl-13)
- end-1 (GATA-type domain-containing protein)
- end-3 (GATA-type domain-containing protein)
- fbf-1 (Fem-3 mRNA-binding factor 1)
- fbf-2 (Fem-3 mRNA-binding factor 2)
- fog-3 (Anti-proliferative protein domain-containing protein)
- fos-1 (Transcription factor fos-1)
- gld-1 (Female germline-specific tumor suppressor gld-1)
- glp-1 (glp-1/Notch intracellular domain)
- hlh-16 (BHLH domain-containing protein)
- hlh-6 (Helix-loop-helix protein 6)
- kin-10 (Casein kinase II subunit beta)
- lag-1 (Suppressor of hairless protein homolog)
- lin-12 (lin-12/Notch intracellular domain)
- lin-39 (Homeobox protein lin-39)
- lip-1 (Dual specificity protein phosphatase lip-1)
- lst-1 (Lateral signaling target 1 protein)
- mom-2 (Protein mom-2)
- osm-11 (Notch ligand osm-11)
- pos-1 (RNA-binding protein pos-1)
- prp-17 (Pre-mRNA-processing factor 17)
- puf-5 (Pumilio domain-containing protein 5)
- puf-6 (Pumilio domain-containing protein 6)
- puf-7 (Pumilio domain-containing protein 7)
- puf-8 (PUM-HD domain-containing protein)
- ref-1 (Regulator of fusion ref-1)
- sao-1 (GYF domain-containing protein;Suppressor of aph-1)
- sel-10 (F-box/WD repeat-containing protein sel-10)
- sel-12 (Presenilin sel-12)
- spn-4 (RRM domain-containing protein)
- spr-3 (Suppressor of presenilin protein 3)
- spr-4 (Suppressor of presenilin protein 4)
- sup-17 (Disintegrin and metalloproteinase domain-containing protein 10 homolog)
- sygl-1 (Ecdysone-induced protein 74EF)
- tbx-2 (T-box protein 2)
- tra-1 (Sex-determining transformer protein 1)
- tsp-12 (Tetraspanin-12)
- tsp-14 (Tetraspanin-14)
- ubc-9 (SUMO-conjugating enzyme UBC9)
- ubr-5 (E3 ubiquitin-protein ligase UBR5)
